Organism: Homo sapiens
Source: Orphanet rare diseases and associated genes

Associated genes (1):
- ANTXR1 (ANTXR cell adhesion molecule 1): disease-causing germline mutation(s) (loss of function), PMID:23602711

Disease: GAPO syndrome
A rare, genetic, multiple congenital anomalies syndrome characterized by growth retardation, alopecia, pseudoanodontia and ocular manifestations.
Identifier: ORPHA:2067
Parent terms: is a Ectodermal dysplasia syndrome; is a Malformation syndrome with odontal and/or periodontal component; is a Multiple congenital anomalies/dysmorphic syndrome-intellectual disability; is a Genetic multiple congenital anomalies/dysmorphic syndrome-intellectual disability; is a Syndromic hereditary optic neuropathy; is a Syndromic genetic keratoconus; is a Genetic malformation syndrome with odontal and/or periodontal component; is a Syndromic keratoconus
